Organism: Dictyostelium discoideum
Source: Gene Ontology annotations
Aspect: molecular function
Evidence codes: IBA biological aspect of ancestor

Genes annotated directly (1):
- zpr1 (ZPR1-type zinc finger-containing protein): enables, IBA

GO term: translation elongation factor binding
Binding to a translation elongation factor, any polypeptide factor involved in the peptide elongation in ribosome-mediated translation.
Identifier: GO:0061770
Parent terms: is a protein binding
